# Goblet cells, Epithelium

Organism: Mus musculus
Source: singleCellBase
Tissue: Epithelium

Markers, PMID 32404436 (1):
- Tmprss2 (transmembrane protease, serine 2)

Papers: TMPRSS2 and TMPRSS4 promote SARS-CoV-2 infection of Human small intestinal enterocytes
